chromosome
Xenopus tropicalis, Gene Ontology annotations

A structure composed of a very long molecule of DNA and associated proteins (e.g. histones) that carries hereditary information.

Identifier: GO:0005694
Parent terms: is a intracellular membraneless organelle
Child terms with annotated genes: nuclear chromosome (103); chromatin (416); condensed chromosome (98); condensin complex (7); origin recognition complex (7); replication fork (33); polytene chromosome (1); cohesin complex (11); Rad17 RFC-like complex (1); Ctf18 RFC-like complex (2); RecQ family helicase-topoisomerase III complex (2); site of DNA damage (34); chromosomal region (128)
Aspect: cellular component
Further genes annotated only to more specific terms: 508
Evidence codes: IBA biological aspect of ancestor; IEA electronic annotation; ISS sequence or structural similarity

Genes annotated directly (3):
- cdca9 (cell division cycle associated 9): located in, ISS
- uvssa (UV stimulated scaffold protein A): located in, ISS; IEA | is active in, IBA
- birc5l (baculoviral IAP repeat-containing 5 like): located in, ISS

Genes annotated directly: located in, IEA (226):
gins1, smc4, LOC101730761, rbm19, LOC100496244, nsmce4a, top1.2, sycp2l, h2az1, smchd1, LOC116407591, rbbp6, nelfe, xrcc1, msl3, mlh1, mbtd1, pole2, sycp2, LOC100485271, fbh1, LOC116406475, LOC100488074, LOC108648851, znf830,
smc2, ubr2, htatsf1, setd1b, parp3, ncapd2, helq, h2ac16, tgm2, LOC101731006, polq, tonsl, haspin, cdca5, stag3, pum3, meiob, hdac3, mcm6.2, polr1b, sin3a, helb, nfat5, ubqln4, h2ac13,
nsd1, ehmt2, setd5, polr2a, spo11, wdr82, hpf1, rbbp8, gins4, LOC100492975, LOC101731994, ncaph, bod1l1, adnp, h3-3b, ubqln1, LOC101731067, rad21, pwp1, jade1, mcm3ap, ubap2l, supt16h, znf410, LOC100495041,
rnf138, mcm4, hmgb2, mdc1, topbp1, LOC116409813, gtf2b, mbd2, brd2, smc1b, kmt5b, setd1a, LOC116411533, LOC116407737, rfc3, srpk3, top1mt, h3-3a, msl2, h2bc14, zmcm3, prdm4, LOC100487632, nsd2, h4c15,
msh2, wapl, chek1, fbxo11, top3a, tada2a, LOC116409814, nabp2, setmar, LOC116407592, smc6, mbd3, LOC100486631, h2az2, kmt5c, h2ac7, h1-0, hmgb1, loxl2, mcm2, LOC100486672, LOC116411635, hormad1, usp7, rnf2,
ehmt1, LOC100485548, tet2, LOC100498553, nap1l1, smc6.2, zmynd11, setd7, top1, ddb2, hdac8, hsf5, LOC100487067, arglu1, mms22l, neil3, samhd1, neil1, macroh2a1, h2ax.2, h4c1, ercc8, smc1a, setdb1, tet3,
LOC100497984, ubap2, tox, LOC100485482, LOC108645245, dtl, zbtb38, LOC100486653, parp2, rad51, prp4k, zmynd8, dmap1, carm1, xrcc4, mcm5, cenpt, ercc4, parp1, kmt5a, LOC101733262, tox2, h2bc21, stag1, LOC100485665,
stag2, hmces, gins3, LOC100488903, LOC101732856, hmgb3, macroh2a2, trim37, zeb2, tox4, mcm3, tox3, LOC116411633, h2ac1, h2ax, kdm2b, ints8, h2ac17, h3c15, rnf8, ring1, ash1l, nol6, ddi2, ercc5,
ppp1r10, banf1, nsd3, sephs1, LOC100496089, smarcad1, glyr1, adprs, kdm1b, mcm7, setdb2, nono, smc3, rad54l2, sprtn, LOC100486870, kdm1a, ncapg, brca1, eme1, ccdc86, pbrm1, actr8, LOC100485854, ssrp1,
ino80

Genes annotated directly: located in, IEA | is active in, IBA (4):
- atr (ATR serine/threonine kinase)
- hp1bp3 (heterochromatin protein 1 binding protein 3)
- recql5 (RecQ helicase-like 5)
- setd2 (SET domain containing 2)

Genes annotated directly: located in, ISS; IEA (4):
- incenp (inner centromere protein)
- fmr1 (fragile X messenger ribonucleoprotein 1)
- llph (LLPH)
- aurkb (aurora kinase B)

Genes annotated directly: is active in, IBA (10):
blm, wrn, top2b, recql, c4h1orf146, top2a, rhno1, recql4, trip13, rrp1b
